Organism: Homo sapiens
Source: Enrichr library Rummagene signatures
Set type: gene sets mined from supplementary tables of open-access papers
Resource: https://rummagene.com/

Labelled down (25):
- RCAN1 (regulator of calcineurin 1)
- SLC7A11 (solute carrier family 7 member 11)
- PCBD1 (pterin-4 alpha-carbinolamine dehydratase 1)
- INHBE (inhibin subunit beta E)
- DUSP4 (dual specificity phosphatase 4)
- AGPAT4 (1-acylglycerol-3-phosphate O-acyltransferase 4)
- SPRY4 (sprouty RTK signaling antagonist 4)
- ETV4 (ETS variant transcription factor 4)
- GEM (GTP binding protein overexpressed in skeletal muscle)
- EGR1 (early growth response 1)
- BRCA1 (BRCA1 DNA repair associated)
- CERK (ceramide kinase)
- H2AC8 (H2A clustered histone 8)
- PLXND1 (plexin D1)
- TCTN1 (tectonic family member 1)
- BMP2 (bone morphogenetic protein 2)
- MAFB (MAF bZIP transcription factor B)
- CCN2 (cellular communication network factor 2)
- SMIM14 (small integral membrane protein 14)
- BCKDHB (branched chain keto acid dehydrogenase E1 subunit beta)
- SHISA2 (shisa family member 2)
- ETV5 (ETS variant transcription factor 5)
- FOS (Fos proto-oncogene, AP-1 transcription factor subunit)
- MAP6 (microtubule associated protein 6)
- H2AC4 (H2A clustered histone 4)

Gene list: PMC3457980-pone.0046251.s012.docx-0-Table S5 The 10 Most Down Regulated Genes In FET siRNA Transfected HEK293 Cells 1
Study: PMC3457980
